# NONHSAG049422

Organism: Homo sapiens
Source: miEAA, NPInter mature

microRNAs (2):
hsa-miR-1298-5p, hsa-miR-582-3p
